Organism: Drosophila melanogaster
Source: Alliance of Genome Resources disease annotations
Evidence codes: IEA electronic annotation

Associated genes (2):
- Mlh1 (Mlh1): implicated via orthology, IEA based on MLH1 (Hsa)
- spel1 (spellchecker1): implicated via orthology, IEA based on MSH2 (Hsa)

Disease: Muir-Torre syndrome
A Lynch syndrome that is characterized by a propensity to develop cancers of the gastrointestinal tract, genitourinary tract, and skin that has material basis in mutations in DNA mismatch repair genes.
Identifier: DOID:0050465
Synonyms: CUTANEOUS SEBACEOUS NEOPLASMS AND KERATOACANTHOMAS, MULTIPLE, WITH GASTROINTESTINAL AND OTHER CARCINOMAS; MRTES; Muir-Torré syndrome
Parent terms: is a hereditary nonpolyposis colorectal cancer type 2; is a sebaceous gland neoplasm; is a Genetic Skin Diseases
